Organism: Macaca mulatta
Source: Gene Ontology annotations
Aspect: biological process
Evidence codes: IEA electronic annotation

Genes annotated directly: involved in, IEA (4):
CLDN18, DLL1, IER3IP1, YAP1

Further genes annotated to more specific terms (19):
- ATF2 (activating transcription factor 2)
- BMP10 (bone morphogenetic protein 10)
- CER1 (cerberus 1, DAN family BMP antagonist)
- DIPK2A (divergent protein kinase domain 2A)
- EVC (EvC ciliary complex subunit 1)
- FGF10
- FGF7
- LEP (leptin)
- LEPR (leptin receptor)
- MESP1 (mesoderm posterior bHLH transcription factor 1)
- NOTCH1 (notch receptor 1)
- NPPC (natriuretic peptide C)
- NPR2 (natriuretic peptide receptor 2)
- OSTN (osteocrin)
- PSAP (prosaposin)
- RARG (retinoic acid receptor gamma)
- S1PR1 (sphingosine-1-phosphate receptor 1)
- SOX9 (SRY-box transcription factor 9)
- TGFB2

GO term: organ growth
The increase in size or mass of an organ. Organs are commonly observed as visibly distinct structures, but may also exist as loosely associated clusters of cells that function together as to perform a specific function.
Identifier: GO:0035265
Parent terms: is a multicellular organismal process; is a developmental growth
Child terms with annotated genes: heart growth (6); lung growth (2); prostate gland growth (2); bone growth (10)
